Organism: Sus scrofa
Source: Gene Ontology annotations
Aspect: cellular component
Evidence codes: IBA biological aspect of ancestor; IEA electronic annotation

Genes annotated directly (2):
- ITGB8: part of, IEA
- ITGAV: part of, IBA; IEA

GO term: integrin alphav-beta8 complex
An integrin complex that comprises one alphav subunit and one beta8 subunit.
Identifier: GO:0034686
Synonyms: alphav-beta8 integrin complex
Parent terms: is a integrin complex
